BMP7
Homo sapiens, miEAA, NPInter mature

microRNAs (12):
hsa-miR-1282, hsa-miR-1324, hsa-miR-3164, hsa-miR-3166, hsa-miR-383-5p, hsa-miR-424-3p, hsa-miR-455-3p, hsa-miR-485-3p, hsa-miR-489-3p, hsa-miR-542-3p, hsa-miR-758-3p, hsa-miR-873-5p
